# 32D_clone3_cell

Organism: Homo sapiens
Source: Enrichr library Jensen TISSUES
Set type: genes or proteins expressed in a tissue or cell type
Resource: http://tissues.jensenlab.org/

Genes (10):
SUPT20H LMTK1 ADGRL3 NME3 CSF3 IL3 NSUN5 NOP2 DRC9 ABTB1
